Disease: Alzahrani-Kuwahara syndrome
Species: Homo sapiens
Database: GenCC gene-disease validity submissions
Identifier: MONDO:0859136

Genes (1):
- SMG8 (SMG8 nonsense mediated mRNA decay factor): moderate (autosomal recessive, Ambry Genetics); definitive (autosomal recessive, ClinGen) PMID:19417104 PMID:23983263; strong (autosomal recessive, Labcorp Genetics (formerly Invitae)) PMID:31028937 PMID:31130284; strong (autosomal recessive, PanelApp Australia) PMID:31130284 PMID:33242396; 1 more
